# histone H3S10 kinase activity

Organism: Drosophila melanogaster
Source: Gene Ontology annotations
Aspect: molecular function
Evidence codes: IMP mutant phenotype

Catalysis of the reaction: histone H3-serine (position 10) + ATP = histone H3-phosphoserine (position 10) + ADP. This reaction is the addition of a phosphate group to the serine residue at position 10 of histone H3.

Genes annotated directly (1):
- JIL-1 (JIL-1 kinase): enables, IMP (part of chromatin organization) PMID:11371341; IMP PMID:16339185

Identifier: GO:0035175
Synonyms: histone kinase activity (H3-S10 specific); histone serine kinase activity (H3-S10 specific); histone-serine kinase activity (H3-S10 specific)
Parent terms: is a protein serine/threonine kinase activity; is a histone H3 kinase activity
